Organism: Caenorhabditis elegans
Source: WormBase anatomy annotations

Genes expressed here (1):
- lin-12 (lin-12/Notch intracellular domain): uncertain, WBPaper00002277

Structure: Z4.aaaap
post-embryonic cell of pedigree Z4.aaaap
Identifier: WBbt:0007697
Parent terms: is a post-embryonic cell
